Organism: Homo sapiens
Source: GenCC gene-disease validity submissions

Genes (1):
- SLC38A8 (solute carrier family 38 member 8): definitive (autosomal recessive, Ambry Genetics); definitive (autosomal recessive, ClinGen) PMID:24045842 PMID:24290379; strong (autosomal recessive, Labcorp Genetics (formerly Invitae)) PMID:24045842 PMID:24290379; supportive (autosomal recessive, Orphanet) PMID:24290379; 2 more

Disease: foveal hypoplasia - optic nerve decussation defect - anterior segment dysgenesis syndrome
Identifier: MONDO:0012216
